Organism: Schizosaccharomyces pombe
Source: PomBase single-locus phenotype annotations

Genes whose perturbation gives this phenotype (1):
- ell1 (RNA polymerase II transcription elongation factor Ell1): ell1-1-353 (partial_amino_acid_deletion, Not assayed or wild type, Other) PMID:29043956; ell1-1-465 (partial_amino_acid_deletion, Not assayed or wild type, Other) PMID:29043956; ell1-354-533 (partial_amino_acid_deletion, Not assayed or wild type, Other) PMID:29043956; 1 more

Further genes annotated to more specific terms (90):
asf1, bir1, bqt4, bub3, cbf11, cbf12, cdc10, cdc17, cdc18, cdc2, cdc22, cdc23, cdc25, cds1, cdt1, cgs1, chk1, clr1, clr2, clr3, cnd2, crb2, crm1, csn1, ctp1,
cut3, cwh43, eme1, gad8, grx4, hsk1, hst4, hub1, hus5, klp5, klp6, klp9, lem2, lkh1, lsc1, lsk1, mak1, mak2, mak3, man1, mcm2, mcm4, mid1, mmi1, mob1,
mpr1, mug14, ned1, npp106, ofd1, opi10, orc1, pap1, pcf1, pds5, php3, php5, pim1, pka1, pol1, pol5, pps1, prr1, rad17, rad26, rad3, rad9, raf1, red1, red5,
rgf1, rps2302, rum1, saf5, sal3, set9, sin1, sla1, spd2, srk1, ssp1, top2, tor1, trz1, wee1

Phenotype: normal protein localization to nucleus
A cell phenotype in which the localization of a protein to the nucleus is normal (i.e. indistinguishable from wild type).
Identifier: FYPO:0006553
Synonyms: normal protein localisation to nucleus
Parent terms: is a normal protein localization
Child terms with annotated genes: normal protein localization to nucleus during vegetative growth (88); normal protein localization to nucleus during nitrogen starvation (2)
